Organism: Arabidopsis thaliana
Source: AGRIS AtRegNet (part 2 of 3)

DAP-seq targets, PMID 27203113, continued:
ACR9, AT1G72270, AT3G01560, GATA6, MEE26, AT5G46840, AT2G35680, AT1G02660, RanBPM, AT4G32272, AT5G16990, PHB3, AGL103, AT3G57800, AT1G18310, AT2G19010, RBOH F, AT2G04540, AT3G56200, AT3G60930, AMSH3, NAC015, GA2OX8, DBP1, AT1G30760,
ELF4-L1, AT3G53680, AT1G73655, AT3G21530, FLA10, AT5G59050, AT3G45090, AT5G14260, AT1G03103, AT1G21480, AT2G37520, CNGC13, XSP1, RAP2.9, SMO1-2, AT2G28450, AT5G14690, SYP122, AT5G14860, HON5, AT1G04800, TLP18.3, AT5G20060, TIP2, AAE17,
AT5G07315, PAH2, AT3G21755, AT5G01215, CSP3, GA20OX2, PAP13, DYL1, AT5G26622, AT5G10740, AT4G32030, AT5G67411, AT3G15640, AT5G43190, AT3G54000, Phox4, BSK11, AT4G18490, AT4G35750, LHT7, AT2G45685, AT1G06380, QKY, AT3G48490, ALATS,
DPB2, CYP707A1, AT5G37490, GALS2, AMT2, AT1G75210, AT3G25990, AT5G23110, BEH3, BBX31, AT2G25260, BAT1, AT5G10990, CLE14, AT3G53140, AT5G52020, AT5G01712, AT1G13640, AT5G60630, HHP2, AT2G28790, AT2G43235, MYB99, ZIP5, AT1G69800,
chx28, AT3G28140, ABCF1, AT3G60670, ERF-1, AT4G31250, AT3G04160, AT3G15280, MINE1, JAZ6, AT1G68810, AT1G04420, ATG18H, CRF9, OPT8, AT3G03773, AT3G54200, CAF1b, REF6, AT3G19120, FZL, bZIP2, RAP2.1, GL3, AT4G14060,
nMAT1, AT2G43180, CYP710A1, RLP57, SPL15, SDS, bZIP6, AT5G28300, AT1G68710, CAX7, RCA, AT5G09820, TEL1, AT4G11120, UMAMIT44, AT5G46650, SIP2;1, AT4G21300, AT4G01270, AT1G29760, AT5G26220, AT2G41930, CHR11, AT3G46360, AT5G01720,
AT5G46390, IP5PI, VAP27-1, NRPD2A, IBR3, AT3G18190, ATB' BETA, OGG1, MAD1, SEC3B, AT3G52710, AT1G08110, AT5G01070, AT3G04640, AT5G49700, DIR1, AT3G52490, AT5G44569, AT5G14230, AT1G63250, LBD15, AT5G46610, MYB74, SETH3, AT5G53310,
AT1G23440, RMV1, AT2G12170, RR23, AT3G48600, ftsh3, HCF153, AT5G22840, AT3G41979, AT2G37960, PSBR, AT1G78230, GSO1, AT3G07440, AT1G68280, AT5G18730, AT4G05490, CYP77A5P, ADL6, MEF18, AT2G25350, RALFL33, UMAMIT40, AT3G23020, AVA-P1,
AT5G51400, HEC3, AT3G54040, AT4G05260, PARC6, AT4G21780, TOP3A, PP2AA3, CKX2, AT5G49945, AT5G04050, AT4G20980, RECA1, SCAMP2, AT5G08230, AT3G19030, RECQI1, AT4G05090, AT1G31730, AT2G20110, AT1G06620, GLDH, TEL2, EMB2752, AT1G15490,
AT3G25600, BGLU1, PLC8, AT1G53110, AT3G46450, SPX2, AT3G10510, AT5G02740, AT1G70518, NERD, AT5G13760, BAS, RAD51B, AT3G04590, AT1G14670, AT3G61035, CB5-D, LON1, AT5G53030, AT3G55720, AT4G29120, UFO, AT5G16740, AT3G60080, EIR1,
AT2G28510, AT5G03230, ADS1, BAP1, CPC, AT2G07704, AT4G33760, KUF1, AT3G22910, AT4G01490, AT2G23940, HSFB2A, AT1G22570, AT5G18990, AT1G32090, AT5G09760, BHLH92, MIR171b, AT3G43540, CHIA, AT3G18570, AT1G62820, AT4G23330, AT2G45750, AT1G09812,
AT1G55770, AT1G25510, AT2G19400, PRS3, GATL3, RAP2.10, AT4G34750, CYP86A2, AT3G56140, AT2G44798, AT4G28652, AT2G45820, RH1, MPK6, AT5G08460, AT3G15250, ACS10, HSP70, AT5G67390, MAPKKK15, GSK1, AT1G02740, CCS52A2, CAX5, ERF71,
AT1G02370, AT3G24518, AT5G46870, AT5G19960, IBS1, AT4G14230, AT3G06840, XXT5, AT2G28050, AT3G52470, AT5G46890, AT5G46850, AT1G19840, HTA2, MHX, AT1G11360, AT5G25950, AT1G53460, QWRF8, AT4G28180, PAO3, AT4G09850, AT4G30910, AT5G45670, AT2G30362,
AT4G23500, AT3G33530, AT5G49120, AT3G03580, AT1G15330, UNE18, AT3G54363, TPR1, AT2G01480, ALKBH2, DI21, NAC025, TPR15, RS31a, SIP1, RMI1, GH9B17, ABCG33, YSL6, AT2G24791, AT3G44190, AT4G01110, AT2G28120, BON1, AT2G22400,
AT1G35420, ORA47, AT3G07510, AT2G45700, PMT6, AT3G20160, LDL1, AT5G39020, AT1G71180, PLP5, AT3G15300, ATARD2, AT4G22030, PYL2, AT4G36520, TBL20, PDE327, DJ1F, JAZ11, AT1G12380, AT3G14395, AT1G29730, AT3G57980, AT1G68585, AT1G47530,
AT4G00750, MYB114, ILL1, AT1G26450, AT5G19970, STN8, AT5G51570, XIA, AT3G18560, AT1G20990, AT5G46115, FAH1, AT1G78410, AT1G79420, AT2G02510, AT1G63340, TOPP7, CDPK1, AT1G47380, FLS1, MTM1, AT5G62560, AT5G16210, MYB4, HMA3,
CRK1, AT1G22490, AT1G44780, AT4G10500, AT3G61800, AGC1.7, AT5G67540, BSK10, AT5G21280, AT5G26990, GATA5, AT5G02180, AT4G16070, PRMT6, AT3G49880, AT1G30720, AT5G62865, AT1G47570, AT1G60990, AT1G28400, ATHXK4, RFR1, RAS1, FUT12, MAPR3,
AT2G35615, LIL3:2, AT5G67510, AT3G30110, AT4G25800, AFP2, AT2G43700, AT2G31410, AT5G11770, AT5G18140, AT5G60190, AT3G25700, AT5G10070, AT5G60060, NTRA, CIPK19, UFD1, MLO1, AGP27, AT1G46554, AT4G39160, AT1G14430, XTH13, CK1, AT1G77682,
AT5G35370, AT2G37930, AT5G02050, AT5G64600, AT3G06830, ATZW10, FRB1, PG1, AT2G30505, VPS9A, AT5G65687, HAI1, GPT, AT5G58340, HB51, GEK1, VAMP714, AT1G29980, SFP2, TTL4, AT5G39570, AT1G44940, AT3G09430, ETO1, AT5G11780,
AT5G37350, SDR3, PUB29, RIC6, AT3G25660, AT1G05805, AT3G02460, UGT85A5, PDLP1, AT5G41950, ABCI12, AT5G45660, CALS1, AT4G27270, ERD1, AT1G12440, AT1G41875, AT1G31940, AT1G23700, ORP1A, PMEPCRA, AT2G43140, AT2G24945, AT3G53830, MYB70,
AT2G44578, AT4G02550, AT4G14500, ATH13, RP1, CPK13, PRP3, AT2G31585, UGT89B1, UTR3, AT4G32285, TBL11, SPHK2, AT1G56210, AT5G43420, DGL1, AT3G57890, AT3G45210, AT3G08920, AT3G09030, AT2G42150, AT3G07565, WTF9, AT3G58140, AT1G65385,
GAPCP-1, SRS7, BGAL16, BRG1, SHOC1, PDC2, SPL12, AT5G23212, APS4, AT4G20000, AT3G11640, ATPMEPCRB, AT3G09720, AT1G68340, TKL, AT1G45170, PIF3, AT4G22250, GIP2, AT4G33380, IQD18, AOS, AT2G34350, AT1G73090, AT1G22930,
AT3G61260, AT3G54366, AT5G11730, AT3G25805, AT4G37690, AT1G72070, AT3G60270, AT3G60972, PRA1.E, AT3G61790, IAA16, AT1G35560, AT3G12930, AT5G21105, ROPGEF2, LON4, PERK11, AT4G01140, PP2-B10, AT5G43590, AT3G12150, KNAT4, IMPA-6, CYP78A7, AT5G28500,
AT1G76630, VPS35C, AT1G02816, CUTA, AT3G08640, PDC3, AT5G64160, AT2G03140, WPP1, COS1, AT5G66120, AT1G78010, AT1G13550, MOL1, AT4G38810, AT3G60090, AT3G54160, AT3G11150, AT3G15810, PUB18, AT4G28020, AT2G45040, CBSX4, WRKY53, AT2G24990,
AT1G27210, RCF3, AT5G10700, AT5G16100, AT4G22530, GATB, UTR1, AT2G20670, AT5G08770, RPN8A, AT3G02590, AGL39, TINY2, AT5G09940, MAF1, AP4.3A, SKIP6, AT5G54064, CRK37, VDAC4, AT1G60180, MTP11, BBX30, AT1G76994, AT3G22100,
AT3G18680, AT5G38820, Z-ISO, AT3G60260, AT2G33510, AT1G73970, AT5G59140, 5PTase12, AT2G40085, AT4G02420, AT3G13310, AT2G37880, AT3G53380, AT2G44700, LPD1, MAA3, AT2G36560, GA2, PAD4, COBL2, AT3G50880, PP2C5, EMB3129, AT5G02230, AT1G11930,
AT5G59662, GRXS13, AT3G15520, AT1G53770, AT4G00651, AT3G05440, PAB7, FH4, AT1G49330, AT3G28330, AT5G15340, IKU2, ATK2, AT4G38030, AT3G05410, AT5G23870, AT2G37100, SRP3, EMB3120, RABA5d, AT1G31410, MYB85, PHOS34, AT5G04020, SIRANBP,
PP2-B11, AT5G64420, AT1G63980, AT2G13690, AT5G64430, AT3G03000, AT5G50220, AT1G74820, NUDX27, AT5G15510, DEG13, NAC2, AT3G43090, GRF7, NAC088, AAE15, SUT4, AT4G36190, AT5G37010, AT2G30150, emb2734, DAA1, EMB2423, AT2G03250, AT4G40050,
AT5G47570, AT5G64572, BPM3, AT2G36430, AT5G49470, PLDP2, AT1G30260, AT1G69050, AT1G22460, TOR1, AT4G02320, AT5G04670, MLO15, AT5G50900, AT1G23390, CHLM, AT1G01300, AT3G14960, CYP81D5, AT3G52760, WRKY11, AT2G01410, AT4G29390, AT3G19010, AT3G06200,
AT3G15935, AT3G58980, AOC4, HB40, CYP81G1, AT1G32020, CID12, AT1G71950, GDPD4, AT3G49230, AT5G38460, GSL1, AUG2, POR C, AT2G19130, AT4G35220, AT3G52060, AT3G13660, BLOS1, AT5G09210, bZIP48, AT5G40545, AT1G79640, SPL2, AT3G17152,
AT5G17270, AT5G60590, GSTL2, AT1G03270, PIN4, SAB, AT3G47170, AT3G25150, AT5G40150, AT1G76510, AGP31, AT3G48140, AT1G01980, AT3G02340, AT4G13370, AT4G15450, AT1G72220, AT3G07350, AT5G15140, AT2G38980, SHB, TK1b, AT1G59860, AT1G49370, AT1G32860,
LCR12, PG2, G1, ACS2, CRF3, AT4G34280, AT2G24650, PIP3, AKN2, AT4G16230, PPCK1, ICK5, AT3G15940, AT1G25480, AT3G59980, AT5G61490, AT5G41765, AT3G52870, ZIP3, AT5G60670, AT1G73740, RTM1, AT4G19220, AZG2, AT4G12710,
PME44, XRCC4, bHLH071, DL1E, CNGC1, AT4G28068, NUA, STP1, ALPHA DOX2, TMKL1, EXL5, AT3G21660, CDPK6, AT3G57490, EXPA11, BIL4, AT3G03280, AT1G33610, AT5G41320, AT3G12830, LAC1, AT5G65380, AT2G46630, AT1G77170, LOX3,
AtLEA4-1, RHS17, AT2G04100, AT4G16765, AT3G19100, AT1G64185, RING, HIR2, AT3G56740, SS3, AT2G31790, ARA4, PERK9, AT5G65590, AT3G50800, AT1G50660, PELPK2, AT1G10880, AT5G22555, AT5G16160, TPX1, AT5G23100, NFU5, AT1G28060, AT4G22770,
AT3G18150, AT5G38640, FIP1[V], AT5G11420, AT1G78210, CDC6, MAKR2, WRKY22, AT1G30580, AT2G42920, AT4G08240, PAP14, AT4G28010, RHS12, AT5G47090, U11/U12-31K, AT4G36970, ERH3, AT1G24480, AT3G58130, AT1G01305, AT1G13520, IAA14, AT3G06570, AT3G29170,
SUB1, AT1G19320, CTC1, ORC6, SIP3, PRMT7, AT2G06000, FER, AT5G35066, AT3G14750, AT3G13175, ROPGEF3, AT5G07800, AHG1, AT2G23060, AAT, TUB1, SE, AT1G70360, AT1G14730, AT4G23950, AT1G24600, AT5G02710, SP1L4, OFP13,
ELF5A-3, AT5G41860, AT1G49640, AT4G16330, AT5G63930, TCP-1, AT1G44125, DPA4, LARP6c, AT1G19810, MIRO2, AT5G44080, AT3G16990, PFD1, AT5G55210, AT5G02950, PP2CA, AT4G30350, AT5G59170, MCM4, AK-HSDH II, AT1G78310, AT3G30834, AT2G26730, MIPS3,
AT3G60340, AT4G18810, NAC004, RECQ4B, AT5G22430, MEE34, AT1G67620, AT3G01490, AT1G02550, AT1G26900, SLD1, AT1G01350, AT1G12460, AT2G06025, AT2G17500, AT4G33910, AT3G27416, AT1G78910, AT3G12970, AT4G06700, AT5G04480, AT5G66053, BEH4, AT5G49350, AT1G70640,
DPMS3, TPK2, SPDS1, HSK, PLP6, AT5G63390, AT3G59890, AT1G70420, SWI3C, ZF3, AT1G12080, AT4G38950, AT1G75360, AT4G14100, LARP1a, AT5G57580, AT5G43770, AT5G38300, AUR3, DL1, AT4G27700, NSH3, AT3G25640, AT2G42770, AT2G04490,
AT5G05250, SNL6, AT4G39550, ML4, AT4G11300, AtSPO22, PIP5K2, AGB1, AT1G21520, EXPA19, AT5G39600, AT4G37090, AT5G53330, ASPGB1, AT2G31590, AT1G32049, AT1G04830, ATGP4, SDP1-LIKE, AT5G57035, GRL, AT3G47080, AT5G10340, AT4G17915, AT3G61020,
AT5G58990, AT3G43510, AT3G07180, EMB2271, AT3G19630, SFR2, AT2G42030, AT1G62422, OEP16-1, AT1G02074, AT1G06730, AT3G31023, AT3G48760, AT5G26960, LSM3B, AT3G44370, STO, AT4G17790, AT1G09460, AT1G49380, E2F1, ATBCAT-5, ELC, AT2G16405, RCI2B,
SKS6, RPS15AD, AT2G27590, AT4G31010, THO5, AT5G25280, HB-3, AT2G37660, AT4G21903, AT1G06580, AT1G70750, AT1G56050, AT1G63420, AT1G63110, ABCG1, IBR10, AT5G19090, LPP4, AT2G42370, AT2G28920, AT3G24670, LBD39, AL6, NRT2.3, CAK4,
AT4G16840, AT3G46260, AT5G19025, PSBP-1, AT5G65480, AT5G20700, AT1G26160, ATGRIP, AT4G35295, AT1G31150, AT1G74070, AT1G64625, HCF244, VSR6, AT3G05545, AT3G59880, AT5G44500, AT2G46900, SBP1, AT1G60070, CHX26, HSL2, AT5G60978, AT1G23040, AT2G23540,
Cpn60alpha2, AT4G18670, AT3G20015, AT1G72740, AT4G14310, AT5G43950, CESA10, OPT7, GIL1, EXPA12, HB27, GATL2, AT1G31910, AT1G62981, SDHAF2, PPCK2, AT5G01250, AT3G57020, LAC11, AT1G80325, CIB1, AT3G23170, AT1G21000, XTH28, FHA2,
KNAT2, AT2G43795, PyrD, MGT6, SPHK1, AT1G29195, FBH2, SS2, AT3G01690, AT1G68960, AT1G35340, PLDP1, AT3G43520, AT1G64450, PUX4, CRK26, RING1, TOC159, AT2G42290, AT2G44660, AT4G34180, AT3G62260, CAF1, AT1G13350, ABCI10,
IDH-III, COBL7, AT1G61170, BRG2, LNO1, AT4G01883, AT3G60690, CYP706A3, CYP79B2, VTC5, LARP6a, AT2G15270, IREG3, AT1G48200, RBP45A, AT5G13250, AT5G18630, AT2G32550, AT4G34500, EBS1, PRMT11, GSL05, AT5G40270, OTC, AT5G67430,
PLP9, SSL4, GDU4, NPC1, UREG, AT4G15000, AKR2, AT5G62770, FBH1, LSM8, VPS35B, EC1.4, AT1G64380, SYP72, SNRK2.2, AT3G59640, AT3G03880, AT4G28240, AT3G22810, NPQ4, AT4G38070, AT5G55350, AT5G43680, AT1G13490, AT4G27435,
AT5G52150, SDP6, APE2, AT3G46570, AT5G44170, AT5G53110, ABI1, SK14, AT3G13410, PNC1, AT2G37120, RABE1c, AT2G27940, AT1G22030, AT3G17130, RHL41, AT1G78730, AT2G01010, AT4G01400, PAD1, IMPA-5, NAC001, AT1G30910, FZR2, AT5G24870,
IDD4, AT3G06090, AT5G55950, MAC3A, mMDH2, NEF1, AT3G28590, AT5G49665, OCT4, AT5G41970, AT2G07360, AT1G75620, PSAL, JAZ12, ANK1, Mik, AT5G19290, AT3G53950, AT3G20365, G18E, AGT2, LIP1, AT5G52420, AT2G18620, AT1G35830,
ARR4, AT1G21440, AT1G49520, AT4G31890, AT1G67410, AT2G47790, AT3G54510, GSTU7, ASIL1, AT1G09260, AT1G73180, IPMI2, RAB8C, QWRF7, NF-YC13, UTR2, AT2G16710, AT5G04520, AT2G41080, AT3G01260, AT2G45870, AT1G08750, UBC19, AT1G77780, FACE2,
AT1G25370, SYP61, AT3G62080, AT2G39415, AT4G09150, AT4G33985, AT1G03890, AT3G24480, AT2G44830, AT2G20515, AT3G59940, ICK3, AT4G37445, AT1G58060, ERS2, TCP4, AT1G27260, HLS1, PME31, emb1473, AT4G01040, GSA2, MYB16, AT1G16000, AT3G52480,
AT3G08960, CYP77A6, AT3G55600, ACX1, AT3G27270, COR47, AT5G13890, AT3G21620, SAP, IQD26, AT5G07340, AT2G21250, CKB2, GPAT8, AT3G46658, AT1G28700, AT4G29850, AT5G10770, CHX16, AT5G55132, AT4G37235, UBQ1, AT5G13030, AT1G02080, AT2G26110,
AT5G55580, AT1G47670, WIN1, AT5G67050, AT4G26540, AT1G08390, AT2G40130, SLO1, AT5G39520, AT1G01810, AT3G26080, AT3G25013, NAP7, AT4G00300, AT1G60010, OZF2, AT1G20480, AT5G20670, AT2G13422, AT2G45180, AT3G27610, AT4G19420, AT5G04910, AT2G46620, AT4G29780,
EXL3, AT5G41190, PYD1, ICME-LIKE1, AT5G53800, AT1G12805, AT1G11230, NDT2, EXO70H7, AT2G21380, AT1G45160, BTI1, PP2A, AT1G02890, AT4G00990, AT1G15830, CIPK7, AT5G19860, AT3G44755, MBF1A, AT1G05060, AT5G37670, IDH-VI, AT1G71410, LBD38,
AT3G52500, AT4G17260, MCM9, MGL, AT1G49580, PUP15, STL2P, TET14, AT2G22270, YUC8, OVA6, AT4G00225, AT3G13650, AT3G02030, PGSIP1, IAA28, BRXL4, EMB2654, AT4G14250, MBAC1, AT3G62630, AT3G45638, AT4G10550, UCP5, NF-YB2,
VIT1, RPT2a, AT3G46270, RALFL22, AT2G01990, AT2G27330, ICU2, AT4G04480, PAP2, TFL2, AT3G09590, AT5G42000, AT1G27750, AT5G64230, AT5G11930, ERO2, SRO1, AT5G04970, AAE3, ATPD, WRKY35, AT5G21970, PAB3, AT3G02160, AT3G24927,
HOS3-1, GLIP5, AT5G21110, OPT1, PPI2, AT5G18800, AT1G05785, AT1G32220, AT3G21290, AT1G23201, AT2G40250, AT1G43600, LpxB, CYP71B32, CYP89A3, AT2G33160, PDIL1-4, AT2G32790, AT3G50790, AT3G49370, AT2G03110, AT3G03790, PME1, ROP9, AT5G61520,
AT1G06980, AT1G22410, AT1G50290, AT5G16030, GLYI7, EXO70C1, AT1G80440, GATA12, AT1G71370, TRM21, AT5G15500, HSFA1E, AT1G04500, CCD8, BAG2, AT1G69990, MC7, ARC6, NIG, COV1, AT4G34630, CNGC10, NFU2, WRKY15, AT4G14900,
AT4G18590, AT2G36240, RABG3d, AT2G17705, AT2G27090, NPR1, AT4G33780, AT3G14320, AT5G17350, BPM4, RBL14, AT4G36195, AT1G31900, AT5G18980, AT1G36070, AT1G27090, AT4G18000, PYRB, GPAT3, ADS2, AT3G18450, XXT3, AT1G04330, AT1G03230, SPP,
AT3G17670, AGL31, BASL, GIP1, AT3G55070, PERK1, AT5G22850, NRAMP2, OPS, HDA05, AT5G39410, TPR13, AT4G16030, CXE5, AT3G18930, TAFII21, OCT2, GATA4, AT1G21475, AT1G55152, AGP5, NIA1, BGLU43, BLH4, AT4G17420,
CPD, AT3G05250, ENODL1, AT1G17410, AT5G19630, AT3G13700, AT1G22520, AT4G08310, PUB17, AT5G58150, PE11, AT3G63240, AT2G02060, EME1A, RR24, AT3G17100, MPK1, AT5G33280, AT3G61540, AT5G46595, CRF4, AT4G34310, CSDP1, SYP32, AT5G14540,
PFC1, AT3G22072, AT4G31630, AT3G14430, SNC1, AT5G15690, AT5G19840, AT4G08868, AT2G43690, RSR4, SYP73, SDD1, GRP7, AT1G18440, UNE7, AT1G28680, AT2G02770, AT1G22230, AT5G21940, AT5G25240, PERK14, DREB1A, AT5G65207, AT3G20760, IQD25,
RACK1C_AT, SERPIN1, AT4G28350, AT5G16590, PERK15, ACX5, AT1G78640, PAB2, FRO3, FAD3, MIR408, AT2G46250, FLK, AT4G19190, BEL10, AT2G01720, AT2G21630, AT1G11265, AT5G49640, AT3G49210, AT4G03364, MOS2, AT4G13600, AT2G13960, KDTA,
AT1G21400, EMB1135, AT3G17280, AT2G15630, AT3G10190, VPS45, AT1G42980, AT3G28430, AT1G10720, AT1G29040, AT5G60720, AT1G06370, DGK7, AT2G44760, PP2C74, MC4, IAMT1, CPI1, AT1G55265, AT2G30020, TAF13, AT1G26330, AT3G28925, HWI1, AT5G35180,
TOZ, LACS4, AT3G43850, GAMMA-H2AX, PDIL1-3, GSTU6, AT5G51510, AT1G66810, FLA1, NDF5, JR1, AT1G12230, KRP6, CLT1, AT5G64180, YUC1, AT1G55160, AIL6, AT4G22620, PATL2, ACX3, PUX3, SWC2, AT3G07570, RGF7,
AT3G03140, PCK2, AT1G52347, AT3G26590, AT1G20823, FAS2, ARO4, PUB9, bHLH093, OFP18, ERF3, ACP4, BXL3, LRR XI-23, AT1G71520, AT3G24780, AT1G59960, AT3G44830, AT1G23200, AT4G09520, TBL32, AT5G12260, AT1G62050, RIBA2, AT3G52120,
AT1G01453, AT3G41768, INDH, AT2G25605, KCO2, AT1G04390, MC9, AT4G03460, AT5G60260, AT4G14970, AT3G09320, GAMT1, AT3G55390, AT4G17920, AT4G24175, AIL7, CPA, AT1G21340, YUC4, AGO3, RABA4B, DHS1, PA200, PP2A-1, ARR11,
AT1G29110, STP6, AT2G32415, AT1G73875, GR-RBP2, NSH5, AHL22, AT5G60370, AT2G33830, SUN1, AT4G19270, PLP1, HAP2, TEM1, LUP1, AT4G21140, MNS3, AT1G31990, LGO, AT5G45580, AT5G05990, AT1G36150, AT1G71850, OTS2, AT4G16150,
CAT7, UCC1, AT5G23850, GAMMA CAL2, AT4G02360, AT5G64450, SAG20, AT2G41810, AT4G17800, AT3G62810, AT5G01880, AT5G22200, TOM3, FRU, AT4G16444, AT4G12270, AT1G73170, ORP4A, ARF6, APC1, BPS2, AT1G49450, PFA-DSP1, AT2G35345, AT1G02540,
AT4G38660, AT3G13845, AT4G18460, AT1G15900, EX2, CIPK20, AT4G00520, AT1G68552, AT4G29250, AT3G47940, PRS, FAP3, EMB3103, AT5G50360, AT2G46670, OVA9, CYCA3;2, AT5G56670, AT5G50000, KCO6, AT5G45760, AT2G21235, AT2G35570, AT2G38070, SRF5,
AT1G55210, AT3G47890, SUVR2, AT5G03110, AT2G26520, AT2G39750, AT4G09160, SEC15B, AT1G76400, AT4G38890, AT1G26218, AT5G13920, 4CL3, OTP81, RPA32B, PEX11C, Plsp2A, AMR1, maMYB, AT1G13630, AT5G10310, MED6, AT5G59830, AT5G03920, AT1G03106,
MPB2C, AT5G47600, AT2G37530, LHY, AT2G19310, AT5G23930, ATU2AF35A, AT4G40000, AT3G50340, AT4G21870, AT2G38000, AT1G18940, TRH1, AT5G47660, CCD7, AT4G37520, ISI1, AT3G60590, STY8, AT5G35935, ACOS5, GCP4, NAGS1, MSI3, AT5G22070,
FIO1, FUS9, AT5G25930, AT3G62570, CYP71B38, AT4G29310, AT5G02420, AT4G16695, AT1G60783, AT5G24820, NDL1, AT5G39535, CYCT1;1, RKF3, AT5G06990, AT1G67035, KRP2, AT2G03360, AT5G20870, CP33, AT1G68570, AT5G18525, AT5G06490, AT2G32970, AT4G15650,
RPL18AA, P5CS1, AT5G14700, BBM, LRL1, AT1G29660, ATG18G, AT2G47440, AT2G24255, AT5G41380, PDS1, AT5G11350, AT1G77765, AT4G22360, TTN5, AT4G11350, TMT1, PDX2, AT1G52930, AT4G36270, AT2G23790, AT2G03180, AT3G59710, AT2G22790, XBAT33,
AT1G13810, AT2G16630, TCP3, PHR2, SIB1, AT2G33520, AT3G53630, WRKY7, LYK5, AT1G12730, AT1G30860, AT1G15190, FLA9, TET7, AT4G27585, EMB1075, AT4G00305, AT4G35500, AT5G39090, AT3G48950, AT1G23100, AT3G57030, AT3G45420, AT5G22310, AT5G05300,
AT3G03550, BAG5, ULI3, AT5G07020, AT1G11780, AT1G20030, AT5G22700, PAO4, CYP98A3, AT2G33350, HDG4, GORK, AT5G63680, AT5G21100, AT5G22810, UPL5, AT1G15230, AT2G39980, PYRD, SULTR1;2, PTL, IAA10, AT3G21360, AT5G03285, RHA1B,
AT1G04930, AT1G73480, PCME, BZIP34, FAO3, PGIP1, PREP1, UNE9, AT3G05602, AT5G03380, AT5G11480, PDE338, CUL3, AT4G18860, RBOHD, AT5G03100, AT5G09430, APRL4, AT1G54650, AT4G36750, CLE20, AT3G18535, CAD1, MGT7, AT1G29290,
PUP3, QWRF2, AT3G58180, PERK8, AT2G43150, CPB, EXPA9, ML1, BRL2, SLOMO, LAC7, LBD18, AT2G37950, PHS1, AT4G37240, AT5G61620, AT2G37470, MEE29, AT1G49900, ACS8, AT2G43540, CIPK5, RABA1g, AT5G38720, AT1G35780,
AT3G29375, AT1G78265, AT1G74730, AT4G36808, AT3G51130, CYP76G1, AT5G52500, APEM9, AUX1, ROL5, AT5G44540, EMB1789, MYC4, CPK16, CHX3, AT5G62370, TIM23-3, AT2G42485, ATL2, AT2G35900, IDD1, AT1G26660, AAP8, AT1G56100, ACX6,
AT4G14622, AT5G48530, HEC2, AT2G40760, AT2G47550, AT1G72210, AT3G21690, SHP1, AT3G29300, OWL1, AT1G67400, AT4G15475, GSTT2, Phox1, HPL1, AT1G61770, E2F3, AT4G02660, AT3G15470, AT5G13500, CSLC6, CSLC12, AT3G52360, HCF173, AT4G18030,
AT3G47230, NCED5, AT1G78820, AT1G04030, NGA3, NP2, AT3G31068, RLP51, HMG1, MEMB11, AT1G23465, GALS3, UGT72E2, AT5G23890, ARFA1E, AT3G13420, AT3G15534, AT5G18130, AT1G63850, NAD-ME1, AT5G55570, AT3G52605, AT3G57990, AT5G42150, EDD1,
SUVR4, AT4G36648, AT2G46735, FHY1, WRKY68, AT5G63085, AT4G29110, AT1G64250, AT2G30300, AT4G32605, AT1G31870, LOX5, KCR2, AT3G50050, ABCG22, SHI, AT1G01250, GAUT3, MYB11, AT1G59970, AT2G34990, AT1G15240, AT3G19970, AT3G23760, HB5,
AT2G28710, WRKY57, COBL8, AT5G05230, SQE2, AT1G04985, GRP23, IQD5, PAP20, AT1G34020, AT1G27285, AT1G14490, AT1G17970, AGL78, AT5G18490, AT4G34412, AT1G53645, AT3G46150, CEV1, AT3G58520, AT4G09760, CKX3, AT3G51980, FLN1, AT2G13590,
AT4G35905, AT1G15030, AT1G67360, CMT2, AT5G61990, AT1G57620, GGPS4, UMAMIT6, AT1G08760, AT3G48860, AT1G32360, LRP1, PHT4;3, ChiC, AT5G53340, AT1G15400, JRG21, CARB, AT3G09620, AT5G58680, AT1G18210, AT5G59700, AMY1, AT4G34540, AT5G65990,
AT3G44610, OZF1, AT5G09540, CYP89A9, MSI2, AT5G62930, AT3G05470, NAC032, AT1G61730, AT1G27050, NTMC2T2.1, AT1G34150, AT5G40316, ZIP6, AT1G04040, MAPKKK17, YUC11, AT5G61050, AT1G18910, AT4G16260, PTAC2, AT4G04692, ARI2, AT2G21530, AT2G08986,
HMGB1, ABCB12, AT5G08300, FKD1, AT1G80850, EXL2, AT1G15165, AT2G22660, AT4G26180, AT1G50270, AT3G45230, DRT102, AT5G15581, AT3G55780, AT1G70250, AT4G28430, COPT3, AT1G58220, FBH3, NIT4, AT3G09540, RGTA1, AT2G39580, AT1G15670, AT5G04170,
AT3G48710, AT1G10586, TL29, HB23, AT5G44960, KCS9, XRCC2, LINC3, CLE12, ACDO1, TIM23-1, PFA-DSP4, VFB1, AT5G20885, AT4G01860, AT4G03820, AT2G15440, AT1G09740, CEST, AT2G27410, KPHMT1, SERAT1;1, CRK10, AT5G11090, AT5G41270,
UMAMIT21, AT4G39520, AT1G62420, AT1G32420, CYP71B21, AT1G10095, ADT4, ABCG21, SPX3, AT2G30830, AT1G61260, AT2G25890, AT5G25310, AT3G60310, AT5G54569, AT2G29590, AT2G35420, AT5G22100, AT5G12980, MYB55, FLP1, AT2G22120, PYR1, PCS1, HKL1,
HDG11, FdC2, AT1G07020, AT3G19000, AILP1, AT3G49650, MAPKKK20, AT3G09330, UCN, AT3G53470, MAP65-5, CHX20, AT1G03370, DDI1, ARI1, p24delta5, AT2G19120, ABCI11, CRF10, AT2G35850, AT5G43670, AT1G04140, DRT100, AT4G19770, MIR166g,
ftsh7, AT5G37240, AT1G35660, AT5G39030, ADR1, NRS/ER, ACHT1, AT2G23070, AT2G24240, AT1G23170, RUP2, AT3G27809, AT5G17070, TPR16, AT2G19280, RABA4a, AT1G08280, BRL1, AT1G62330, RAP2.7, NAC070, APRR2, AT1G75000, AT5G66650, TRO,
AT3G22410, AT5G48940, AT5G49280, AT2G42425, AT5G58490, AT2G24330, AT4G13550, AT1G73750, FLA16, HST, WRKY55, AT1G02020, MSL4, AT3G09310, AT4G01280, YLMG1-2, EXL7, AT5G43910, AT5G16200, TIC, AT3G27250, KING1, AT1G34110, AT1G08910, AT4G18570,
AT4G32460, AT2G05090, AT5G53570, RH36, AT3G27330, AT1G06002, AT2G47280, AT3G29010, UGT71C5, AT1G10350, SAC3B, AT1G68200, AT4G15955, AT5G40970, AT1G17680, AT4G19950, AT5G41130, AT1G18290, TGA1, IRX15-L, AT2G31460, AT2G02720, AT5G37930, MSRA5, AT1G75880,
BIK1, AT3G54100, ABCB21, AT1G17744, AT1G68400, CYP94B1, AT1G63300, AT5G56980, GDU1, AT1G56230, AT4G10130, AT3G07470, MYB108, AT5G54530, IMPL1, CHX14, FAB1D, VIP3, CRT1, IQD22, AT1G07901, AT1G76360, AT2G31670, AT5G27730, EMB3011,
MYB25, AT1G29041, PFK5, AT2G45320, AT1G62500, AT2G40650, AT2G41670, INP1, AT1G27470, NCRK, AT5G52050, AT5G59470, DMS11, AT4G28990, LCAT3, AT3G02880, AT5G03490, AT1G55000, AT2G18270, AT4G20030, TMO6, RUG2, AT4G24840, PI-4KBETA1, AT5G66740,
AT1G16790, AT1G64500, HTA12, GTE7, CXE12, SPL8, TES, AT2G05812, AT4G00752, AT4G01870, HAE, ESR1, AT5G22440, AT5G43660, SK3, UGT72B3, RPA70C, AT3G56920, PAD2, NIC2, AT2G35140, AT2G41410, AT5G25560, AT1G55535, AT5G10920,
GAMT2, AT1G15930, AT3G26147, AT5G01300, ACD2, RTL2, AT1G34160, AT3G17250, SS1, MYB39, AT5G49530, COPT1, AT3G46050, SADHU10-1, AT4G16750, AT1G23790, ROT3, SOUL-1, SOL1, AT3G26580, AT2G39270, SDH2-2, WRKY14, AT2G41225, AT3G25950,
ABCG16, LBD37, AT5G26150, AT5G15880, AT5G42560, AT1G05577, AT3G58470, AT4G16220, MYB73, TTL2, AT5G62720, ELM1, AT5G37530, PDCB5, EXO70D1, AT1G70770, HXK1, AT1G79245, AT2G02970, AT3G11100, NP1, AT1G77940, AT5G11720, HAC5, AT2G42110,
ICK1, AT2G36885, NAC6, EC1.5, AT3G50390, AT3G47830, PMT1, HAM2, AT5G65650, AT1G31690, AT5G26180, EXPA13, MEF9, LCBK1, MYBC1, AT3G01790, AT5G38990, MORF6, AT2G44930, AT2G23820, SOM, AT4G35510, AT5G13090, AT3G48980, AT1G74370,
KTF1, PRF1, AT3G46280, AT5G01210, AT4G15740, AT2G47150, TRN2, AT4G18920, AT1G52730, ALS3, AT5G24980, TCP24, EBP, MSH7, BBX13, AT3G49950, scpl28, AT3G61180, AT2G15695, AT4G39610, AT4G14620, AT4G07825, AT5G40800, XLG1, ENODL15,
VEP1, GPX5, GPRI1, AT2G41130, RIC7, AT5G38030, YUC10, THX, AT4G31430, AT3G20975, AT5G17540, AT4G20310, AT2G17350, AT1G71480, AT3G59660, AT1G13370, AT2G29800, PSL4, AT5G01849, AT1G69020, CML42, OXA1, AT5G54130, PYL7, AGO5

Transcription factor: AT5G05550
